# agammaglobulinemia

Organism: Homo sapiens
Source: Harmonizome dataset GeneRIF Biological Term Annotations
Set type: biological term
Association: gene-biological term associations from literature-supported statements describing functions of genes
Measurement: association by literature curation

A B cell deficiency that is caused by a reduction in all types of gamma globulins. (Human Disease Ontology, DOID_2583)

Genes (11):
CD19 TCF3 IBTK TNF TNFRSF11A IL6 BTK BCR TLR8 CD79B MAPK8
